Cell cycling cells, Gut
Mus musculus, singleCellBase

Papers: Single-cell transcriptome analysis identifies distinct cell types and niche signaling in a primary gastric organoid model
Tissue: Gut

Markers, PMID 30872643 (21):
Ube2c, Cenpa, Tuba1b, Hmgb2, Top2a, H2az1, Stmn1, Cks1b, Smc2, Lgals1, Pttg1, Cdc20, Smc5, Selenoh, Birc5, Pclaf, Cenpf, Cdca3, Cdk1, AU040972, Tubb5
